Delta24-sterol reductase activity
Macaca mulatta, Gene Ontology annotations

Catalysis of the reaction: NADP+ + 5-alpha-cholest-7-en-3-beta-ol = NADPH + H+ + 5-alpha-cholesta-7,24-dien-3-beta-ol.

Identifier: GO:0050614
Synonyms: D24-sterol reductase activity
Parent terms: is a oxidoreductase activity, acting on the CH-CH group of donors, NAD or NADP as acceptor
Aspect: molecular function
Evidence codes: IEA electronic annotation

Genes annotated directly (1):
- DHCR24 (24-dehydrocholesterol reductase): enables, IEA
